Organism: Homo sapiens
Source: Enrichr library Virus-Host PPI P-HIPSTer 2020
Set type: human proteins that interact, or are predicted to interact, with a virus or viral protein
Resource: http://phipster.org/

Genes (55):
AP2A1, APP, ARHGEF4, ATM, B2M, BAG3, BRCA1, CD8A, CDK2, CSNK2A1, CTNNB1, EGFR, EP300, ERBB2, ERBB3, EZR, FLNA, FN1, GRB2, GRK2, HLA-A, IGSF8, ITGA4, KIR3DS1, LGALS1,
LILRB1, LILRB2, MSN, NFKB1, NPM1, PFAS, PIK3R1, PSMB6, RELA, SFN, SQSTM1, SRC, STAT1, STAT3, SUMO1, SUMO2, TARS1, TERF1, TERF2, THBS1, TRIM21, UBC, UBD, VCAM1, YWHAB,
YWHAE, YWHAG, YWHAH, YWHAQ, YWHAZ

Gene list: Norovirus Hu/GII-4/CGMH24/2010/TW major viral capsid protein (gene: VP1)
